Transcription factor: FOXK2 (forkhead box K2) (part 3 of 3)
Species: Homo sapiens
Database: TFLink, small- and large-scale evidence

Targets, continued:
CCDC142, ARID5B, GNB5, GDAP2, NDUFS3, DHX38, SAYSD1, ADGRG3, PLA2G4F, IFRD1, CNPY3, CCRL2, CALM1, CHST2, CLN6, ANP32E, RIMBP3, SMAP1, LIG4, ATXN1, RBM28, RSBN1L, SLURP1, HDAC11, TRIB3,
CCDC127, PHRF1, DDX51, NUP37, RAD23A, ETF1, RAB42, C14orf93, GPR162, BUD13, TSN, MAFG, TMEM91, ERVV-2, ZNF771, TIMM44, PYCR3, IL11, MCCC2, ATRAID, CCNG1, HDGF, HPF1, GNGT1, TMEM179B,
ROM1, NEIL2, GSKIP, RAB11A, AK2, PLCG2, ASB3, YBEY, CAP1, GID8, PRLH, INO80, PLEC, COA1, NCR1, PIAS4, RUVBL2, INO80C, KIFBP, CTSA, CYB5R4, GPRASP3, SESN2, ZNF850, KIF13B,
NCKAP5L, ZNF384, MIMS1, WBP2, NUP133, SPIDR, CENPE, RNF141, DDHD1, TTR, SLC1A5, PRCP, SAR1A, UBLCP1, TNNT3, PIKFYVE, TCEANC, HIGD2B, IGLV6-57, PIK3R1, GDF15, SSRP1, NADK, MRPS18B, ZNF543,
HNRNPD, PCNT, EGFL7, ZNF629, GRAMD2A, PIK3C2A, EIF2S1, HERC5, ATP5PO, NAGLU, CDC6, CNOT6L, C19orf25, POLR1B, HLA-DMA, C19orf48P, LRP6, DMKN, ARHGDIA, DPCD, TRAPPC8, FOXP1, DDA1, PTH2, MRPL16,
SSB, ASNSD1, BBS4, TSSK6, ARHGAP17, ALG8, TMEM258, FGFBP1, MAP3K7, KCNK1, C8B, VPS13C, USP37, TFE3, HAUS6, MSANTD1, SNRPB, TRIP12, RAP2C, TRAK2, ZNF808, ARL5A, TUBA1C, KAT5, IRAK1BP1,
AKR7A2, CWF19L2, ZNF324B, SERTAD3, PHLDA1, LRCH3, PDE8A, ZNF764, SH2D2A, VPS37D, SLC24A1, LCLAT1, SYF2, RUNX3, TRIP10, SMURF1, HDAC5, PRMT7, EIF3K, RBM8A, EIF3G, ZNF33A, EML6, NUF2, DCAF7,
SRRT, DSCR4, METTL25B, ZNF665, PHGDH, DFFB, MCOLN1, DDX19B, ZNF830, CISD1, TRMT2A, RASGRP4, SDHAF2, ETS2, XPNPEP3, IL36RN, HDGFL2, MTHFD2, SRI, PRKCSH, SMG8, WASHC4, MSL1, DLST, ANKRD17,
SF3B1, TXNRD3, FAM131A, CDC25C, NOC3L, TTL, SAXO2, RTKN2, KLF3, POLR2A, STX7, TUBA1A, ARF6, ETV6, TTC9B, USE1, BOLA3, BRAT1, HNRNPA0, COQ2, HPCA, LRRC4B, FKBP2, NOL8, HGSNAT,
KANSL1, WDR25, PICK1, ITPR2, HEATR5B, BEX2, RAPGEF3, TRAM1, MPV17, CDK8, CBX6, CLIP2, METTL18, MRPS15, PPT2, ATG10, GIN1, STRAP, PDIA4, ARFGAP2, POGZ, LAGE3, XPC, DUSP4, EPG5,
RAB4B, FAM78A, MEX3D, SETD6, ZFP14, GGT1, CMC1, JUP, PSMC6, PRR12, ELP1, MEMO1, RBAK-RBAKDN, ZNF670-ZNF695, NDUFB1, NBPF12, MLLT11, DYNLT2, TRNT1, CCDC25, TMEM177, RFC5, KLHL41, PIGC, NCAPG,
BMPR1A, FABP1, SRD5A3, MOK, ZBTB25, TMEM109, BYSL, IK, TMEM232, SETDB2, RSU1, KNTC1, TMEM256, UPF3B, EIF5B, DNAJC14, LANCL2, CEP128, NMU, VIPR2, RAPGEF6, ASGR1, GTSE1, AGO2, OR6N1,
ELOVL5, KATNBL1, PGRMC2, MFSD8, DIP2B, ADAMTS6, SOX6, ACTR1A, GALNS, NOL3, MAPK6, BTBD8, LZTR1, COL6A3, DTWD1, USF3, HGD, SGK2, STRN4, GOLGA1, SNX8, RDM1, DNAJC4, RBM42, METAP2,
RNMT, PSMC4, CEBPZ, MRPS27, UBASH3A, ADGRE3, AFG2B, PLS1, MARS2, UBXN4, MCM6, BAZ1B, TCF12, CNPPD1, NUDT9, PIK3CD, DUSP7, KRABD3, LTBP4, GALE, MYL3, PRSS35, EHBP1, CREB5, TRIM46,
TAF9, STUB1, CASTOR2, OFD1, DNAJB9, POT1, AQP6, RNF115, USP6NL, BUB3, EIF3J, SRARP, NOP2, DHDDS, CEP55, ZSCAN23, RTEL1, FANK1, TLN1, MTFR1L, COMMD10, ZBED6, TSFM, MICOS10-NBL1, CTNNA2,
OGG1, RMI2, SLC35H1, MAP3K14, FIBP, PLOD3, ERFL, KIAA0753, LIMS2, HSPA5, NUDT8, DPH7, NSL1, ATP5PB, SEPHS2, MLLT6, STRN3, VCP, AGTRAP, TEX14, TNS1, FAM86C1P, PTPRH, ATP13A2, IRAK4,
ISY1, H3-3A, ARHGAP4, CSNK2B, PLEKHB1, MCUB, NFE2L3, PCLAF, PHOSPHO1, DCLRE1B, TM7SF3, SFSWAP, CZIB, OPTN, DTYMK, TMEM253, KLF7, NPRL3, TRMT1L, ZNF143, MAP1B, GLO1, ZBED5, UTP20, CASP2,
SLC35D4, ZNF319, C12orf60, ZNF239, CEP350, C15orf40, DDX25, DRC9, MGST3, RBX1, AEN, CASTOR3P, GPR21, EZH1, ATIC, ZNRD2, ZNF26, TYW3, GSPT1, ABCD2, TMEM230, DPF1, SUSD6, MDM4, EOLA2,
PANX2, SOX7, TERF1, SIL1, ITPA, IQCN, MAP1S, CIZ1, C2CD2L, C12orf57, PGBD4, GRPEL2, DPH6, ZNF343, EXOC4, DNAJB13, TMED7, PARP2, RBM47, RPA3, MTHFSD, DOCK7, DENND1B, PPP4R3A, YJU2B,
CCNP, ABCB6, LRSAM1, CCDC8, TXNDC5, SRSF5, C4orf33, RWDD4, VGLL4, GRHL1, FBXO45, GMFB, STRN, NSUN5, BAP18, GARRE1, SUGP2, ALDH4A1, ABHD14A-ACY1, RTRAF, CLINT1, TMEM167B, MFN1, EPHA2, FLVCR1,
RBPJ, NSUN6, PLEKHA4, TLR6, ZFPM1, GTPBP2, RASGRF2, RMND5B, CEACAM7, TAF5, BRAP, MCRIP2, TBL3, PON3, ZCCHC10, GGA1, WARS2, ZNF75D, VAMP2, ANKRD23, LRMDA, RFX2, LZTS3, C6orf89, VDAC2,
ERCC2, POC5, THSD8, MAST3, FAM13A, FAM156A, C2CD5, KLHL20, ZNF740, APRT, EDEM2, EIPR1, WDR1, MAN1A1, PELI1, NFX1, TRAPPC6B, NHLRC3, CBFA2T2, CSF1R, GRIPAP1, CD46, SIRT2, PRRC2A, UGT2B4,
DARS1, SMARCC1, RAB27A, C17orf58, H3C1, MLXIPL, SKIDA1, CENPK, DYNLT1, LTBP3, ATG5, SPATS2L, MAPKBP1, DAXX, CTDSPL2, OCEL1, ZHX1, MIA2, AGPAT1, MAK, MUL1, UQCRHL, CARHSP1, NFXL1, BLOC1S2,
TOP3B, UTP25, STRADA, SPA17, TST, RNF216, HSPE1, PRDM1, STKLD1, MOGAT3, DELE1, GARS1, RNF43, ZFAND2B, SDHC, MAST1, CBLL1, PPAT, USP54, GLT8D1, CDC42, NUP188, STX16, TOMM34, ITGA9,
NBPF1, ARRB2, TINAGL1, ISL2, NDC80, LYRM4, HCFC1, EARS2, MRPL27, EEF1AKMT2, RGS12, GGNBP2, ZNF548, CFAP221, DUSP14, TUFM, TIMELESS, SMS, ZNF501, PIGQ, SRF, DIO1, TCF19, DTNBP1, PIM1,
FGD6, MBOAT7, CYP26A1, RNASEK, KDM4C, AKAP7, DZIP1L, KLHL17, PDSS1, UROC1, CALU, ORC2, PLEKHM1, GNB1, PKIB, BCAS3, LRRC8E, ORC5, ZNF580, RSL24D1, CHID1, EFCAB14, C8G, RBM4, INTS9,
HINT1, PTK2B, KIF1B, TMEM129, HDAC8, GTPBP8, MOGS, ZNF460, DYRK1A, SMYD5, FAM117B, SERINC1, ZCRB1, PLCL1, WDR13, XPO7, TOP1, NPFFR2, DEK, TMEM186, ESF1, TSTD2, TMEM52, KRT3, LOC730098,
ZNF518B, ZNF526, NDST2, ANKRD36B, DCUN1D5, PEX26, CREB3, TADA1, MYL12A, SGO1, ACO2, SH3D19, TCP11L2, RRP12, PUM3, DUSP22, USP22, SORD, CSAG1, SPACA6, GAN, SIRT7, MCM3, UFM1, TLE2,
TRIM4, AOPEP, ZNF266, AKAP1, VTA1, EIF4E2, ZFYVE27, NCR3LG1, ZCWPW2, FCHO2, CSKMT, RPP21, ZBTB37, PLAU, IQUB, AMDHD2, SH2B1, TESK1, MTMR12, ZSCAN22, FBXL20, PRH1, SLC7A6OS, RPS27L, GBGT1,
RBP5, ICAM4, COMMD3, RPS12, CRY1, ASPSCR1, C1D, XRN1, TUBA4A, ASB13, OXSM, ESCO2, ANKS3, RGL2, ISCA2, PTGES2, EPB41L1, PRPSAP1, DTD2, PTOV1, RSRP1, PPP2R3C, DPP9, GLB1L, BORA,
PES1, STAU1, S100PBP, PTK7, ZNF721, FMO5, MARK2, ARID4B, NXN, RNF181, MYL12B, MRPL30, SRRM5, BORCS8, MORC2, ITK, PATZ1, LRRC37A3, PRKAR1A, CACNA1A, MTERF3, VTN, MRPL52, RENBP, PPIG,
RPS8, MMP11, TTC33, BLTP3B, NUDT4B, RHOQ, ADD1, PPP1R3F, BLOC1S5, ZNF550, PABIR1, CMPK1, CHRNE, ARRDC3, ZNF511, ATXN7, SREBF1, SAP18, SLC30A7, PSMB6, MBTPS2, PDK2, LRRC37B, HAP1, MRPL20,
GABPB1, TRIM68, WDR11, SGIP1, ECE1, DDX46, PLEKHG5, WDR4, AHSA2P, ZCCHC17, DLD, ZCCHC4, TAOK1, IQCB1, CYP4F11, ZNF180, KLRG1, EPHB6, METTL15, TSHZ1, BCL2L12, NUB1, SERGEF, GSK3A, ZSWIM3,
FAXDC2, G3BP1, MVK, TBP, TLE6, PTTG1, FYRD1, TNNC2, HADH, TJP2, ATP8A1, DDX56, EPOP, SEMA4B, IPCEF1, TRIR, ACOT7, VAMP8, SYCE2, TUBB4B, GLUL, HES1, TATDN1, ACAD9, COMMD8,
UBXN10, MPST, DOK4, FYCO1, ZMIZ2, SUGCT, BROX, GPAT4, SH3BP1, HDAC1, GTSF1, MPND, CRTAM, FKSG59, CTC1, NDUFA1, IFT20, GATB, LSM10, TRAF6, GGCX, ZNF511-PRAP1, CFAP144, SLIT3, PPM1H,
FBXW8, ATG13, NOAZFP, EFNA1, NIPAL1, TRIM38, SP100, DRC7, GUCA2A, TULP2, PITPNM1, KYNU, GET3, NDUFC2-KCTD14, SOCS1, ELAPOR1, LDHA, FGF13, DDX23, EIF2B2, KLC1, RRP15, ZNF8, GCDH, C2orf69,
NABP2, RPS29, LY9, TLL2, ZBTB45, TCF25, PSMF1, DDX39A, PWWP2A, BRIP1, BCL10, EBAG9, CPE, ID2, EXOSC4, CSE1L, H2BC15, ADGRE5, TNFSF9, KLC4, AMN1, GANC, ZXDB, RWDD1, MYSM1,
HECTD4, DNAAF8, TMED1, SYCP2, FBXW9, STING1, CLCC1, GOLPH3, BAG2, WASF1, HERC3, MTA2, MIXL1, ESRP2, YBX3, MRPS24, TAF10, PHACTR4, TRMT6, SLC25A20, HMGCS1, OSCAR, HSD17B10, NDUFA3, CYREN,
C19orf84, IPO11, XPO4, WDR82, CDHR3, MADD, SCNN1B, FRG1, POM121L2, MED22, CDK1, ROPN1L, RHOT1, BIRC5, ERCC4, GHDC, SSR1, ITGB1, MCL1, BIRC6, SLBP, KDM5B, FAM229B, HPS6, COTL1,
CPN1, MAN2A1, NR2F6, PCK1, STK17B, BIRC2, PIK3CA, EXTL3, TMEM14B, RAD51AP2, TRIM15, ZC3H3, ILF3, FASTKD5, SCNN1A, EFHB, PYROXD2, SCN5A, TSEN34, ALKBH8, ARID1A, DZANK1, SPIN4, OCIAD1, CNDP2,
POLR2K, BRD3OS, PRSS8, DCTN5, COG3, SPAG9, NRDC, SCN1B, DHX15, FAM241A, GYS1, TAB3, TMEM263, IBTK, HIBCH, GALM, CCDC22, HNRNPA3, MTCH2, CEPT1, TMEM260, VIRMA, GNG5, CCDC126, IL2RG,
DSN1, RHAG, CD55, KIAA0586, PGAP3, PPM1D, DNASE2, APLF, SMU1, PPM1J, ATP5MG, GPR158, PKIA, CTSC, EXOC3L4, CERT1, ATG4B, PMVK, ATG16L2, ZNF790, XIAP, RPS6KA3, STK11, PKNOX1, FBXO16,
ANAPC2, FBXO36, SPTY2D1, BTG1, AHSP, TMEM18, FOXS1, RNF125, ZNF827, TUBD1, FMR1, LOC440313, WDR73, EFHC2, USP40, SDR39U1, INTS1, UBAC2, NAA40, ZNF398, ERBB2, OR4K5, GCHFR, NFYC, VPS45,
FAM32A, ITGA2B, ZDHHC12, TXNDC17, RERE, AGGF1, KIRREL2, LRRC61, BCL2L11, DCAF4, CPLANE2, HNMT, ODAD4, SIRT3, DCAF12, RINT1, PIGM, HECTD1, CXorf58, REPS1, C2CD3, CCNDBP1, MEPCE, SYT11, RSPRY1,
ATP6V0C, FSIP1, ZNF768, TRGV9, GRIK1, MS4A6E, WRAP53, GPR176, TIGD6, PHF3, L2HGDH, STAT2, IGLV5-37, MCM8, GBF1, CD59, MET, YY1, ORC3, FANCI, ZNF282, PAXBP1, SSTR5, TRAF7, ZNF346,
SSU72, WDSUB1, NLGN2, ANKFY1, FBXO48, PPP1R15A, CENPC, PTPRJ, SRSF6, WDFY2, VPS18, DYNLL2, RPS26, EEA1, QRICH1, PIERCE2, GIGYF2, DNAJA3, UBE2O, ZNF837, TWF2, AP5M1, MICAL2, TMEM140, FTO,
ELAVL1, SRGN, UTP23, BDP1, PSMD4, DAZAP2, UGT8, FAM120B, TOMM40, PPP1R3D, NCKAP1, PCNP, ZNF461, MTERF4, SLC4A1, TPGS1, CCNL2, AGFG2, ATP13A4, GTF2H3, GCAT, CFAP418, FADS2, THOC2, EPB41L2,
CCDC152, AIF1, ZNF417, PDSS2, APBB3, BATF2, CHURC1-FNTB, TMPRSS11F, DENND1A, LAMTOR2, APOBEC3D, UBE2M, GAB1, CC2D1B, DNASE1, YTHDF2, PNPLA8, CENPS, H2BC14, STX1A, SUCNR1, SNIP1, MTFR2, TMEM231, SELENOP,
CTBP2, TMPPE, EFCAB10, LRRC57, CSMD1, RAD21, SPATA24, MYL6, MRPL9, MCMBP, GMPPB, RELB, SERAC1, EIF1AX, PCYT2, NEDD1, KLF13, RASL10A, PFDN2, TSC22D2, ZNF321P, FBXO38, MED13, EGR3, MYL5,
PLAA, FARSB, AP3B1, FRK, BFAR, ADAMTS3, WDR7, CDC37, MYCBP, KIF11, RNF151, GRPEL1, ARMC1, SLC30A9, GALNT12, RPUSD4, ADGRG7, SGTA, CEP72, CLMP, ANXA2, EPB42, DNAJB2, ZNF10, SYCP2L,
TFCP2, STAT6, USP36, STRIP2, CPA6, ZNF438, TENT5A, LCNL1, PCGF1, TATDN3, CUL4A, SCN7A, RPAIN, NARF, GRB2, TRMT61B, RPTOR, BOD1, SREK1, ZNF383, TGOLN2, EPC1, ANO8, EFNA4, WDR27,
COX18, HTATIP2, PPIP5K2, RPLP2, SNX17, RNF38, ZEB2, VCF1, OGDH, ZNF394, CCT2, VPS13D, SKA2, HAPSTR1, ANKMY2, UBE2E1, PLPP5, MSANTD4, MVB12B, ITGB1BP1, MED25, RAD1, AATF, STPG1, CHAF1A,
WDR89, EIF3M, MTLN, APPL2, FKRP, PSMC3, MED28, AMPD2, TSPYL6, MANBA, SLC49A4, MCM3AP, AFMID, PDCD5, ATP6V1A, SNRPD2, ARMC6, LZTFL1, DYM, TWNK, PIK3C3, LBR, PRDM10, PGAM1, ADSL,
EIF6, MMUT, CHRDL2, EXD2, TRAPPC13, BLZF1, MATCAP2, COPS7B, RAB40B, KIAA1671, CBLB, ZNRF1, SHMT1, STYK1, FBXW2, SRPK2, MARCHF2, TAF13, HNRNPUL2, DCBLD2, RPSA, ASPHD2, PRKAB1, DCTN6, KCNH4,
PNN, COX5B, CEACAM19, CUL2, GTPBP6, PLEKHG2, B3GAT3, EGLN2, UBN1, CDCA7, DMGDH, USP15, PIP5KL1, ZNF182, CDK7, RAB8A, DTL, TMEM234, FAM3A, ZSCAN31, TMEM97, RAP2A, ACSM3, ATP6V0B, PRPSAP2,
ANAPC11, VPS28, CCDC97, FBXL9P, GNL3, PRMT5, PIGW, IRGM, MBNL1, AIRIM, UMAD1, FAM13B, CCND2, TBC1D15, EGR2, EIF2AK4, MLST8, HMGN2, DRC8, GSTO2, MED12, GDF2, SNX15, SPTSSA, MRPL33,
TRDMT1, CIAO3, SAP30, LRIF1, PDCD11, ENTREP3, RAB5A, TNIP1, PLEKHF2, PEX1, HELQ, FAIM2, ZCWPW1, ATP1B3, COA7, DDB1, KLHDC2, NIF3L1, VPS25, SMARCA4, IVNS1ABP, SDHAF3, CHTOP, NHLRC2, SLC16A6,
CCL27, TNFAIP3, IPO9, DET1, HS3ST3B1, RSPH4A, ABHD16A, LIPH, ORMDL1, RIOK1, NLRP7, SRD5A1, TESK2, HAX1, SMG1, ERCC5, TOP2A, ARHGAP12, PITPNB, ENKUR, NDUFS1, CD320, CLN8, SEC23IP, UBR2,
MINDY1, DUSP16, CNIH3, PTPN4, PHKG2, ZNF616, FYB2, SLC4A1AP, CEP162, H2AZ2, CREBZF, C10orf105, KIAA2013, ZBTB1, EBF1, TP53INP2, WSB2, VPS26C, SCAMP4, ZKSCAN3, EEF2K, CAND1, USP21, NPIPB2, HAUS3,
RPL12, CCS, HK2, MYH9, CABLES2, MATN2, SLC49A3, RAB3D, ACKR2, SLC29A1, POU4F1, SEPTIN9, UBE4B, GPRC5B, GLOD5, SPSB1, USP19, CBR4, ZNF436, CPSF4, DPH5, ZNF717, ATPAF2, TPRKB, PFKM,
TIA1, VIPAS39, LEMD3, ACOX1, CDK13, HBG2, CPSF1, THAP2, NMRK1, DAP, KLF9, AFDN, MYL11, ARPC3, WDR31, HSPD1, INHBE, EDC3, RARB, DAB1, TLDC2, ORC4, QTRT2, NSFL1C, AASDHPPT,
ZNF280A, PUS10, STK32C, ZC3H12C, FLAD1, SRSF11, KIF20A, CCAR1, DHCR24, IFI30, NDUFB8, ZNF625-ZNF20, THNSL1, SLC39A3, ATG12, SPAG16, FGFR1OP2, TMEM256-PLSCR3, MRPL17, MTMR9, ECI2, SMARCA2, AMIGO2, BTBD1, USP18,
TMEM59, PLIN3, VRK3, RASA1, NAMPT, VAC14, P3H1, BRD9, GMCL1, SFI1, RBBP4, NIPBL, USO1, RPS15A, LHFPL2, ABHD13, MRPS30, GLTPD2, SRPRB, UBALD1, FXYD1, DDX39B, STARD10, AMHR2, WASHC2C,
CENPN, FN1, DIAPH3, FAM53B, MEF2D, MT-CO3, BBLN, RDH10, SMIM14, ATP5PF, CDCA2, AZU1, BLOC1S1, GRK4, MBOAT1, MLF2, PRC1, RAD9A, UQCR10, ARRDC2, RAB36, IFT172, TMED10, CPSF3, NUPR1,
COL6A2, SIK3, ENTPD7, ANKRD40, TMED2, GHITM, TMA16, WDR20, GTF2A1, MEA1, DCPH1, GOLT1B, ZNF844, TMEM35B, SNX22, TRUB2, UROD, CENPO, FARSA, FANCG, CCDC71, REXO4, SIN3A, MAPK15, TARS1,
CEP170, DERL2, NEUROD4, INPP5D, CDKAL1, STAT5A, TARS2, KANK1, SF1, HACD2, WDR74, PNISR, ANAPC5, CRLF3, CFAP20, SEH1L, COPG2, SPCS2, IRF3, ILK, HIRIP3, CHD9, KCNQ2, ELL2, KCNIP2,
VAMP4, DNAJC21, SMNDC1, ERLIN2, NR4A1, ZNF451, ADSS2, RBM27, UFL1, PRKRA, FBXO28, PPP1R21, ZNF254, TM4SF5, ZNF788P, EMG1, FANCL, AQP7, TRIM27, TMEM191C, MFSD6, TAF4B, VRK2, CD44, NOD2,
CHST12, INTU, APPBP2, CDC14A, TMC8, PNPT1, CCDC91, LGI4, PNPLA7, ERICH1, UBIAD1, GPN2, TTF2, METTL27, PRRC2B, CSNK1A1, FITM2, ZNF585A, TMEM38A, TXNL4A, IPMK, ZNF841, SMIM8, MT2A, CHMP3,
MRPL55, IDS, ZFAND1, NFE2L2, CALR, SDF2, CABIN1, RGPD2, ADNP, TMEM120B, MRFAP1L1, DFFA, PREX1, CPEB2, ABHD17B, DDX42, HNRNPA1, ANAPC16, PPIL1, NAB1, PPARG, MTMR3, ALG5, NFRKB, RNF167,
RPGRIP1, EFCAB11, SUFU, STK35, NDRG4, LRRC46, AXIN2, KIFC3, C12orf76, PPP1R12A, CSAD, NOSIP, TXNRD1, TYRO3, SRGAP2, PIGA, PRDM11, WDR44, ARSA, SASS6, CCNT1, KCTD2, ZNF322, RPS6KB1, GPHRA,
ZDHHC5, CFAP298, PTBP3, RIBC1, UBAP1, SIDT2, MTFR1, PCMTD1, TSR2, GINM1, ACSL5, RAB40C, MED11, MNT, SYT10, USP2, ZC3H13, PRKG2, RHEBL1, LTBR, IL6ST, ERBIN, DGCR2, NRL, TMCO4,
TNKS, NDUFV2, KPNB1, SLU7, HS2ST1, RHBDF1, SNRPA, C16orf95, IFNAR1, CCDC66, NTMT1, IFT25, CPEB3, TRMT61A, ZWILCH, POLR2J2, MAGED1, MYT1, TSC22D4, CCDC3, HDAC4, TMED4, IGHV1OR21-1, ARIH2, DDX5,
GPR19, FAM204A, ZNF224, BNIP2, FUCA1, MRPS21, PDCL, OPA1, NEDD8-MDP1, ASNS, FBXL8, CAMTA1, CENPU, ATXN1L, TENT2, SLC25A11, CTDNEP1, TAF6, ZGRF1, EIF4A2, BCORL1, GIP, ECHDC2, EIF5A2, ZSCAN25,
BBS10, ZFP62, DGUOK, ANGEL2, CNBP, NCBP2AS2, EXOSC2, KDM4B, ARID1B, CHD8, SLC22A11, MAD2L1BP, MFF, SEPTIN8, CFAP97D2, FXR1, MRPS28, NKRF, MAPKAP1, MCM4, TBC1D19, GGCT, SEC63, TBCB, ANKRD42,
TRIM24, TRAV12-2, POGLUT1, AP2A1, ZNF407, TOMM40L, CETN3, PGC, ARL2-SNX15, NOL4L, FAM24B, MRPL40, BTBD7, VNN3P, ATP9A, MAP1A, PPP2R5A, CCDC88B, RNF149, SMIM26, NRSN2, TMEM51, LIN7A, PCNA, GSTP1,
CDC50A, NRM, IER3, PPM1G, TSLIG3B, SGPL1, MIS18BP1, SPI1, DNAAF3, ZNF184, TBL1XR1, ZSCAN20, EDEM1, MRPL57, ACTR1B, AKT1S1, SLC39A7, HSD11B1L, PLEKHA3, EP400P1, ACD, PXT1, HCCS, SPATC1L, KIDINS220,
PPIL4, IL5RA, FAU, RFWD3, CFAP206, LAMP2, CLCNKB, RCC1, KLHL36, EIF4EBP3, IL23R, MRPL34, TLE5, TEPSIN, ANKRD28, DDX54, FUBP1, DNAJB12, BRD8, GTPBP10, CEP290, ESYT1, CSTA, MTUS1, ADRA1A,
PA2G4, SCAF8, POC1A, FRMD4B, VASP, RPIA, MED10, BCL9L, NDUFAF8, IARS1, EFL1, ICAM5, ZNF554, TRNAU1AP, GON7, BHLHA15, TM2D1, MOB4, NT5C3A, SAFB, ZNF576, H2BC3, MAP3K13, SLC25A51, LEMD2,
TOP2B, PRP4K, TPH2, FAM187A, STX16-NPEPL1, ABCD1, RIOK3, TBC1D32, NSDHL, SNAI1, STMP1, DYNLT4, DYNLT2B, DNHD1, PTBP1, DOK2, PITPNA, HNRNPH3, SLC39A11, BSDC1, NBR1, MYDGF, FAM111A, C11orf71, BCL2,
LSG1, SDCCAG8, TNNI3K, GRAP2, SNX27, TBC1D23, PPP1R37, CCT6B, UBQLN4, HDAC10, UBR5, POLR3D, TBCEL, AHCTF1, NOL7, ZNF865, BEND3, CASP10, MYOM2, WDTC1, EXPH5, POLDIP2, RBM39, LYAR, MAGT1,
ZSWIM4, ADAM8, FGF5, XKR9, ZNHIT6, TMEM53, SRP19, SNX10, TXN, MICU1, PRMT6, PAK2, MGME1, UQCRB, ATN1, HMBOX1, PPP1R35, GABARAP, MTF1, TMEM39A, PCMTD2, ORC1, PPME1, ZNF571, PACRGL,
COXFA4L2, TAGLN2, SPNS1, LTK, TESMIN, ZNF791, CCT8, WDR3, CRK, ZBTB10, IRF7, ZHX2, GLT8D2, NUP160, CCDC82, ZCCHC24, DAD1, PEX13, VANGL1, SRPRA, NME2, PLXDC1, SNTB2, TAF5L, XRCC2,
ANKRD49, RTN4RL2, ALKBH3, MRPL43, ADPGK, GABBR1, FKBP8, COMMD1, ERCC3, ALKBH5, TMEM45A, PER3, CSNK1G3, OAT, RBFA, RANBP1, STK38, ZNF331, DNAJC25, H2BC21, CRKL, INPP5K, ZNF552, OIT3, MSRB1,
ATL1, UBE2B, GDPD1, ZBTB49, SERPINC1, CHMP2A, STARD7, UQCR11, CLCN7, CA8, TM9SF4, GNB2, SERHL2, NUDT19, GAPDH, ARID3B, H2BC17, MARS1, NOL12, PTPN6, KLHL40, TNFRSF8, CAB39L, POLRMT, GRM7,
EIF3D, CEP152, TRIM52, TSEN54, WDR18, ZNF207, EFHC1, GAR1, MSL3, TRAPPC6A, ATP6V0E1, NONO, MAP3K6, BRF2, HYOU1, PTCD3, S100A1, WDR5, C10orf55, PPIL2, MKS1, DCP1B, SMC1A, KDM3A, KDM1B,
INPPL1, DIP2A, SBDS, SEC23A, PKN2, DHX9, SREK1IP1, RFK, MRPS17, KLF6, ZNF687, RREB1, URB1, LRR1, DARS2, DNAH8, CEP57, HSPE1-MOB4, SP140L, BCR, GNB1L, USP28, C10orf143, IWS1, ATG16L1,
CRY2, IFT27, ZBTB40, SERF2, USP30, CDC45, PAK1IP1, FBXL5, RCCD1, TCF4, HNRNPR, RBM34, ZC3H11A, PTRH1, UBE3A, MGAT1, ABHD17A, ERP44, ADAT1, PSMD8, CBX8, EID2B, ZFP69, P4HB, G6PC3,
APIP, PCNX4, CCDC15, CSPP1, SAFB2, RHOBTB3, PRR14L, ACADM, AKIRIN2, G3BP2, ZNF250, CCSAP, MRPL21, LYPLAL1, OGFOD1, BLOC1S5-TXNDC5, WARS1, SMARCAD1, PARP1, TUFT1, ZNF641, NCOA5, EPS15L1, LUZP1, PCK2,
CARF, BLTP1, CNOT3, SLC35E2B, CEP95, ELAPOR2, SYNJ1, KANSL3, TMEM135, HMGN1, FH, MINDY2, ARL16, DRC3, ANKRA2, RABGAP1L, UQCC2, RBM33, C1orf159, WDR87, KCNB1, ZNF776, GAS2L1, MED4, HSD17B6,
SELENOK, ZNF780A, PDGFRB, TRIM6-TRIM34, ZRANB2, LMAN2, STK11IP, IQGAP2, COQ4, BTAF1, RELCH, GPR180, GMEB1, FAH, CSNK1E, TMEM248, RCHY1, FAM20B, STXBP3, EEF1G, ATAD3B, DHRS13, PIGG, LDLR, NCSTN,
CPS1, TIMM17B, VIM, MCM2, ACOT8, RPAP3, COG6, GLB1, TMEM39B, ZNF672, TENT4B, PMPCB, ADPRHL1, ATXN7L3B, MTO1, PHF21A, GALK2, PSMB4, CELA2A, PATL2, UBE2G1, TOMM22, PLEKHG4, RBBP6, SPMIP3,
EXOSC3, INTS6L, CUL3, COX7C, WAC, UNK, CREM, RNF139, ZNF16, DHX40, STOML2, FGD4, NUFIP2, ARPC4, H1-0, TBC1D13, SND1, SNRPE, ATG14, BCLAF1, HEPACAM2, FKBP14, DQX1, CDC42EP1, CSTB,
MRPL39, IPO8, ZNF449, ANKRD39, DEPDC4, LARS1, COPS4, IL2RB, TXNIP, UBE2F-SCLY, POLR3A, EWSR1, TMOD3, SPATA17, UBE2Z, B9D2, KAT6A, FBXO25, MCM7, FOXH1, ZNF572, LYSMD3, C17orf100, ISG20L2, TFB2M,
XRCC5, COQ3, ATG9B, CS, LRRN3, CHRNB4, RHOC, DNAJC19, VWA1, PHF8, VMAC, MTDH, WBP1, ATP5F1B, PLA2G15, TCAF1, PTGR2, PROCR, ZNF691, KPTN, ZNF347, SECTM1, IMMT, GPSM3, FFAR3,
CLEC16A, NUTM1, FAM43A, PMS2, CKLF, ARHGEF37, PSMD9, R3HCC1, CLK4, ZNHIT3, KEAP1, LCMT2, MBLAC1, ANLN, SSR3, PACRG, AKIRIN1, VEGFA, ZSWIM6, RFESD, THUMPD2, RUMY1, RFX3, INAVA, PRPF38B,
NUSAP1, RBM14, RBM4B, TNRC6C, CDT1, DUSP1, LSM7, DDX24, NFKB2, PAQR3, RPGRIP1L, ENOPH1, RAB11B, BRCA2, PUSL1, RTL8A, ESPL1, EXOSC6, SBNO2, NAXD, SLC7A2, RAD18, QRSL1, DMBX1, GPHRB,
ACTL6A, RPH3AL, SELENOH, ESS2, SRGAP2C, GREB1, DORIP1, ZNF829, AMACR, SPTA1, OSTF1, STX1B, PIH1D1, SLC25A30, FOXK2, VCPIP1, TMEM165, AJUBA, STAT1, TTC32, CYB5D2, COPS8, DMTF1, LONP1, HMOX2,
MED23, SLCO1A2, SPRR2A, ETV5, MFAP3, RASSF4, SPACA9, NCOA7, KATNAL1, ASAH1, TSPO, TRIM56, CUL1, TREX1, ADH7, WDR26, SFXN5, KIAA1328, KICS2, FLYWCH1, ME1, TBC1D2, PLIN2, FANCD2, RORC,
PRRG2, SSR4, JUNB, SPIRE1, PLD1, STAT3, UQCRH, SLC25A5, NFS1, C19orf85, BTN3A2, CFAP36, HECTD3, SYS1-DBNDD2, HINT2, OTX1, PHC1, EXTL2, UTP15, ATF7IP, MPHOSPH10, FDX2, RARA, NIPA1, SP1,
YARS2, PDCD7, GRB7, UTP6, MASTL, BOP1, CLK3, RFT1, CHCHD7, JUN, HMGB2, DUSP6, GPLD1, AKR1C3, COX14, KIF9, WDHD1, ZMYND8, RNF214, FBXW5, HSDL2, CATSPERD, HEXIM2, XPO1, SLC25A28,
KTN1, WDR45B, PSMB7, CLTC, WBP4, ATP5IF1, CSTF2, SDE2, MSANTD3, SCMH1, USP14, LAP3, IFI35, TMEM44, MTTP, ARRDC1, RALA, RHOBTB1, SQSTM1, FZD1, MRFAP1, MDK, NDUFA2, SLC6A6, APCDD1L,
ARID4A, ARSK, ATP2B4, DEPDC1, PRR5, INTS14, IKZF4, ERGIC2, QTRT1, SNX29, NAA10, KDM1A, SPHK1, CUL9, DOT1L, PITRM1, ZNF530, INHA, RUMY2, KCTD20, PILRA, ANO10, ZNF7, PSPH, POLA1,
RBM15, CPNE1, HEMK2, SACK1E, CUL4B, MICAL3, TANC1, RNF128, TIAL1, EIF2D, LRRC40, SYT5, ALDH6A1, SUGP1, TBX1, MEAK7, ARHGAP6, TRMT11, CPLX1, CKAP5, CCDC28A, UCHL5, CELSR3, COMMD4, RCSD1,
VWA5A, CDC23, MSH2, ZNF2, SMOX, TRGV8, ATF2, TOPBP1, YDJC, HSH2D, SRSF4, PRELID2, BLVRB, USP7, POLR2F, MKRN1, YES1, VMA12, SULT1A2, REV3L, ATL2, CSTF2T, ZNF300, ATP6V1G2-DDX39B, G6PD,
PTCD1, FAM216A, LAS1L, BTF3, ODF2, CMSS1, FRAT1, DOCK4, ZNF579, HSPA4L, POLA2, ZNF408, SAMSN1, ID1, SLC11A1, KNSTRN, SYNC, THAP5, NMI, BAX, PSMC1, FUBP3, SSMEM1, PPM1N, LMNA,
CALCOCO1, OGA, COX20, CENPV, GLIPR1, SMIM38, MED16, POMP, CACTIN, TXLNG, PHF12, CELF1, FAM222B, SPTBN1, XYLB, PAGR1, GMNN, TTYH1, USP20, COMMD9, RAD51C, TRMT44, SLC71A2, GPATCH2, ALKBH2,
RAB9A, FSAF1, NECTIN3, KMT2A, SPRED2, PDE11A, FOS, SLC20A2, SOWAHC, PTTG1IP, FRS2
